Organism: Pseudomonas aeruginosa PAO1
Source: Gene Ontology annotations
Aspect: molecular function
Evidence codes: IEA electronic annotation

Genes annotated directly (1):
- phhA (phenylalanine 4-monooxygenase): enables, IEA

GO term: oxidoreductase activity, acting on paired donors, with incorporation or reduction of molecular oxygen, reduced pteridine as one donor, and incorporation of one atom of oxygen
Catalysis of an oxidation-reduction (redox) reaction in which hydrogen or electrons are transferred from reduced pteridine and one other donor, and one atom of oxygen is incorporated into one donor.
Identifier: GO:0016714
Parent terms: is a monooxygenase activity; is a oxidoreductase activity, acting on paired donors, with incorporation or reduction of molecular oxygen
Child terms with annotated genes: phenylalanine 4-monooxygenase activity (1)
